Organism: Homo sapiens
Source: KEA3, GTEx.coexp library
Content: genes co-expressed with the kinase across GTEx samples

Co-expressed genes (300):
TNP1, SRRM2-AS1, SRRM5, ACTRT2, EDC3, PLAGL2, RNF138, FAM209B, KIF15, SPATA42, KIF27, DNAJC5B, ACTL10, IQCF1, DOT1L, FNDC8, RNF32, FANCI, EZH2, ATRIP, DCAF1, HMGB4, C10orf62, MISFA, PMFBP1,
ZNF574, TIMD4, CNOT1, SPATA33, GTSF1L, BOD1L2, NUF2, GEMIN4, FBXO39, C3orf38, NUP214, EYA3, LEMD1, TSGA10, PCAT6, SMCP, IRGC, PBK, SPATA3, CEP76, SPMIP4, NRAV, NUP98, IPO4, CFAP97D1,
BAG5, TBL2, PTTG1, CLPB, HSPA4L, G2E3, FANCD2OS, IQCF2, FAM209A, ISG20L2, MRGBP, SBNO1, SPATA19, SPATA18, CENPU, SPZ1, BRAP, SPA17, DRICH1, LRRIQ3, HOMEZ, ATP6V1E2, USP42, UBQLNL, UBE2J2,
SPDYA, DDI1, PSMG1, ETV2, ACTL7A, PIH1D2, CEP295NL, SPACA3, TTC7A, C20orf141, KNL1, GINS1, ACRV1, SPDYE1, CDC45, ASF1B, INTS7, FBXO43, CDKN3, ANKMY1, NEK2, SAP130, PDCL2, CHCT1, MAP3K14-AS1,
BPIFA3, CPSF3, HSPA1L, C9orf43, CCDC150, CCDC54, MARCHF10, KIAA0586, KDM1A, CABYR, GMPS, SMKR1, ACRBP, LINC00927, RAD51, SPATC1, LINC02901, RFWD3, DRC10, C16orf82, HYLS1, GK3, MFSD6L, CCDC138, TULP2,
CBX2, TUBB4B, ACTRT3, ZNF473, TRIP13, CDCA5, SMG7, ACSBG2, CCNB2, HARBI1, NT5C1B, TRIM13, PABPC3, CCDC185, ACTL7B, ITPRIPL1, MED26, CALR3, UBN1, PIGV, SGO2, KLHL10, JPT1, FAM186B, ZNF646,
SPPL2C, VRK3, ZWILCH, CCER1, CUL3, UBL4B, SPEM1, WDR53, CDC25C, ZNF20, PIPSL, TTLL5, ANKEF1, RUVBL2, SMPD2, ODF1, C12orf42, DDX39A, TEX35, MSL3B, ZNF829, LYAR, CNOT10, ADAM29, TCP11,
BRIP1, GLE1, RFPL3S, TMEM270, DNAH8, ZC3H11D, ZFAND4, PKMYT1, NSUN4, FSCN3, TRIP12, GTSF1, MEIOC, SENP1, CCDC7, SPATA12, TLE4, SAMD15, CDCA2, PRMT5-AS1, KDM5B, SPATA3-AS1, ZC3H14, MEX3C, KIF2C,
C11orf65, OAZ3, ODF2, CCT2, PHKG2, GSG1, UBQLN3, PAOX, SPMAP2, TBC1D21, SIRPD, VCF1, SPAG5, CSMD2-AS1, NUP155, IQCF3, AUNIP, PRSS54, DBF4, COIL, SPACA1, SPACA4, CRISP2, PHF7, CMTM1,
NUP188, RALGPS2, PRSS37, ROPN1L, CMTM2, RNF19B, PP2D1, TPD52L3, CCDC196, FANCA, RCC1, LEKR1, PPM1G, CCIN, CPA5, DUS2, TDP1, RIBC2, KIF2B, CFAP20DC, GAPDHS, TMPO-AS1, SOX30, FBXO24, FBRS,
LRRC18, PGK2, DBIL5P, WBP2NL, KPNA2, ANKLE2, TBATA, PROCA1, C2orf42, TROAP, CCDC87, TSSK4, TSACC, SPATA32, RNF133, POC1A, HSF2BP, DDX20, FNDC11, SPATA31F1, PLK4, BTG4, TUBG1, PRM1, TMCO2,
LEF1-AS1, ZNRF4, KIF24, TESMIN, CFAP184, FAM217A, TSPAN16, TEX55, SUV39H2, IGSF11-AS1, UTP18, MORN3, CDC25A, TTK, KIF18A, KDM4D, TMEM239, SLC9B1, GARIN1B, SMG7-AS1, TMCO5A, LYZL2, LRR1, CCDC157, RAE1

Kinase: CSNK1G1 (casein kinase 1 gamma 1)
